Curated Gene Ontology annotations of one organism
Evidence codes: IDA direct assay; ISS sequence or structural similarity

IgA binding (molecular function, GO:0019862)
- P18671 (Agglutinin beta-1 chain): enables, ISS
- P18672 (Agglutinin beta-2 chain): enables, ISS
- P18670 (Agglutinin alpha chain): enables, IDA PMID:8431469
- P18673 (Agglutinin beta-3 chain): enables, ISS
- Q9S8T0 (Agglutinin beta-4 chain): enables, ISS

carbohydrate binding (molecular function, GO:0030246)
- P18671: enables, IDA PMID:8673603
- P18672: enables, ISS
- P18670: enables, IDA PMID:8673603
- P18673: enables, ISS
- Q9S8T0: enables, ISS

Organism: Artocarpus integer
